# congenital generalized lipodystrophy

Organism: Caenorhabditis elegans
Source: Alliance of Genome Resources disease annotations
Evidence codes: IEA electronic annotation

A lipodystrophy that is characterized by extreme scarcity of subcutaneous fat, muscular hypertrophy, fatty liver, hypertriglyceremia and metabolic complications including insulin resistance.

Associated genes (3):
- seip-1 (Seipin): implicated via orthology, IEA based on Seipin (Dme)
- Y18H1A.11 (choline-phosphate cytidylyltransferase): implicated via orthology, IEA based on PCYT1A (Hsa)
- pcyt-1 (Putative choline-phosphate cytidylyltransferase;choline-phosphate cytidylyltransferase): implicated via orthology, IEA based on PCYT1A (Hsa)

Further genes annotated to more specific terms (5):
acl-1, acl-2, cav-1, cav-2, sbp-1

Identifier: DOID:0050585
Synonyms: Berardinelli Seip congenital lipodystrophy; Berardinelli Seip syndrome; Berardinelli syndrome; Brunzell syndrome; Brunzell syndrome (with bone cysts); congenital generalized lipodystrophies
Parent terms: is a autosomal recessive disease; is a physical disorder; is a complete generalized lipodystrophy
Child terms with annotated genes: congenital generalized lipodystrophy type 1 (2); congenital generalized lipodystrophy type 2 (2); congenital generalized lipodystrophy type 3 (2)
